Organism: Homo sapiens
Source: Enrichr library DisGeNET
Set type: genes associated with a disease
Resource: https://www.disgenet.org

Genes (16):
- CBLIF (cobalamin binding intrinsic factor)
- CFTR (CF transmembrane conductance regulator)
- CXCL8 (C-X-C motif chemokine ligand 8)
- ERVK-11 (endogenous retrovirus group K member 11)
- ERVK-19 (endogenous retrovirus group K member 19, envelope)
- ICAM1 (intercellular adhesion molecule 1)
- IFIH1 (interferon induced with helicase C domain 1)
- IFIT1 (interferon induced protein with tetratricopeptide repeats 1)
- IFNG (interferon gamma)
- IL6 (interleukin 6)
- OCA2 (OCA2 melanosomal transmembrane protein)
- PLK1 (polo like kinase 1)
- PRH2 (proline rich protein HaeIII subfamily 2)
- RAB11A (RAB11A, member RAS oncogene family)
- STAT1 (signal transducer and activator of transcription 1)
- TLR1 (toll like receptor 1)

Gene list: Parainfluenza
